Oxtr
Mus musculus, miEAA, miRTarBase mature

microRNAs (17):
mmu-miR-1187, mmu-miR-185-5p, mmu-miR-297a-5p, mmu-miR-3473a, mmu-miR-466a-5p, mmu-miR-466d-5p, mmu-miR-466e-5p, mmu-miR-466h-5p, mmu-miR-466i-5p, mmu-miR-466j, mmu-miR-466k, mmu-miR-466l-5p, mmu-miR-466m-5p, mmu-miR-466n-5p, mmu-miR-466p-5p, mmu-miR-669m-5p, mmu-miR-882
